GO term: SMAD binding
Species: Rattus norvegicus
Database: Gene Ontology annotations
Description: Binding to a SMAD signaling protein.
Identifier: GO:0046332
Parent terms: is a protein binding
Child terms with annotated genes: co-SMAD binding (11); I-SMAD binding (16); R-SMAD binding (27)
Aspect: molecular function
Evidence codes: IBA biological aspect of ancestor; IDA direct assay; IEA electronic annotation; IPI physical interaction; ISO sequence orthology; ISS sequence or structural similarity

Genes annotated directly (15):
- Flna (filamin A): enables, IPI with Smad4 PMID:20167606
- Zbtb7a (zinc finger and BTB domain containing 7A): enables, ISS; ISO
- Acvrl1 (activin A receptor like type 1): enables, IBA; ISO
- Acvr1c (activin A receptor type 1C): enables, IDA PMID:12065756
- Magi2 (membrane associated guanylate kinase, WW and PDZ domain containing 2): enables, ISS; IBA; ISO
- Foxa2 (forkhead box A2): enables, IDA PMID:18003659
- Smurf1 (SMAD specific E3 ubiquitin protein ligase 1): enables, IBA
- Mef2a (myocyte enhancer factor 2a): enables, ISS; ISO
- Rnf111 (ring finger protein 111): enables, IPI with Smad7 PMID:17347560
- Tgfbr1 (transforming growth factor, beta receptor 1): enables, IBA; ISO
- Ep300 (EP300 lysine acetyltransferase): enables, IPI with Smad2, Smad3 PMID:18486259
- Smad4 (SMAD family member 4): enables, IPI with Smad3 PMID:16959941
- Acvr1 (activin A receptor type 1): enables, IBA; ISO
- Smurf2 (SMAD specific E3 ubiquitin protein ligase 2): enables, IPI with Smad7 PMID:17347560; ISO
- Crebbp (CREB binding lysine acetyltransferase): enables, IPI with Smad2 PMID:16959941; IPI with Smad3 PMID:16959941; IPI with Smad4 PMID:16959941

Genes annotated directly: enables, IEA; ISO (16):
Bmpr1a, Dab2, Ddx5, Drosha, Fermt2, Foxh1, Hmga2, Ipo7, Pml, Ranbp3l, Stub1, Tcf12, Tgfbr3, Tgfbrap1, Zc3h3, Zmiz1

Genes annotated directly: enables, IEA; IBA; ISO (4):
- Skil (SKI-like proto-oncogene)
- Skor2 (SKI family transcriptional corepressor 2)
- Ski (Ski proto-oncogene)
- Skor1 (SKI family transcriptional corepressor 1)

Genes annotated directly: enables, ISO (20):
Axin1, Purb, Eid2, Usp15, Col5a2, Tob1, Creb3l1, Hipk2, Col3a1, Yy1, Prdm16, Acvr1b, Ctnnb1, Smad2, Col1a2, Bmpr1b, Pura, Snw1, Tgfbr2, Cited2

Further genes annotated to more specific terms (29):
- Ankrd1 (ankyrin repeat domain 1)
- Axin2 (axin 2)
- Cited1 (Cbp/p300 interacting transactivator with ED-rich tail 1)
- Fkbp1a (FKBP prolyl isomerase 1A)
- Fos (Fos proto-oncogene, AP-1 transcription factor subunit)
- Gata4 (GATA binding protein 4)
- Jun (Jun proto-oncogene, AP-1 transcription factor subunit)
- Ldlrad4 (low density lipoprotein receptor class A domain containing 4)
- Men1 (menin 1)
- Mtmr4 (myotubularin related protein 4)
- Myocd (myocardin)
- Parp1 (poly (ADP-ribose) polymerase 1)
- Pax6 (paired box 6)
- Pmepa1 (prostate transmembrane protein, androgen induced 1)
- Pparg (peroxisome proliferator-activated receptor gamma)
- Ppm1a (protein phosphatase, Mg2+/Mn2+ dependent, 1A)
- Ranbp3 (RAN binding protein 3)
- Rgcc (regulator of cell cycle)
- Smad1 (SMAD family member 1)
- Smad3 (SMAD family member 3)
- Smad5 (SMAD family member 5)
- Smad6 (SMAD family member 6)
- Smad7 (SMAD family member 7)
- Smad9 (SMAD family member 9)
- Tgfb1i1 (transforming growth factor beta 1 induced transcript 1)
- Tgif1 (TGFB-induced factor homeobox 1)
- Trim33 (tripartite motif-containing 33)
- Usp9x (ubiquitin specific peptidase 9, X-linked)
- Zeb2 (zinc finger E-box binding homeobox 2)
